Factor: LEO1 (LEO1 component of Paf1/RNA polymerase II complex) (part 2 of 4)
Species: Homo sapiens
Database: GTRD 20.06
Method: at least one ChIP-seq meta-cluster of the factor in the promoter, -1000 to +100 bp from the transcription start site

Bound genes, continued:
ENSG00000243659, ENSG00000244036, ENSG00000244062, ENSG00000244086, ENSG00000244490, ENSG00000244513, ENSG00000244573, ENSG00000244619, ENSG00000244627, ENSG00000244879, ENSG00000245059, ENSG00000245281, ENSG00000245322, ENSG00000245330, ENSG00000245552, ENSG00000245904, ENSG00000245970, ENSG00000246334, ENSG00000246560, ENSG00000246575, ENSG00000246982, ENSG00000247699, ENSG00000247903, ENSG00000248015, ENSG00000248019,
ENSG00000248092, ENSG00000248200, ENSG00000248235, ENSG00000248275, ENSG00000248375, ENSG00000248564, ENSG00000248996, ENSG00000249141, ENSG00000249249, ENSG00000249673, ENSG00000249786, ENSG00000249898, ENSG00000249947, ENSG00000249986, ENSG00000250061, ENSG00000250264, ENSG00000250299, ENSG00000250600, ENSG00000250644, ENSG00000250666, ENSG00000250770, ENSG00000250771, ENSG00000250938, ENSG00000250979, ENSG00000251151,
ENSG00000251161, ENSG00000251445, ENSG00000251461, ENSG00000251484, ENSG00000251485, ENSG00000252211, ENSG00000252690, ENSG00000252787, ENSG00000253102, ENSG00000253125, ENSG00000253173, ENSG00000253320, ENSG00000253385, ENSG00000253445, ENSG00000253535, ENSG00000253549, ENSG00000253552, ENSG00000253553, ENSG00000253603, ENSG00000253669, ENSG00000253720, ENSG00000253961, ENSG00000253981, ENSG00000254027, ENSG00000254233,
ENSG00000254328, ENSG00000254333, ENSG00000254483, ENSG00000254635, ENSG00000254678, ENSG00000254692, ENSG00000254732, ENSG00000254762, ENSG00000254812, ENSG00000254860, ENSG00000254929, ENSG00000255050, ENSG00000255054, ENSG00000255073, ENSG00000255094, ENSG00000255125, ENSG00000255136, ENSG00000255139, ENSG00000255145, ENSG00000255198, ENSG00000255230, ENSG00000255234, ENSG00000255236, ENSG00000255257, ENSG00000255292,
ENSG00000255432, ENSG00000255507, ENSG00000255508, ENSG00000255513, ENSG00000255517, ENSG00000255568, ENSG00000255585, ENSG00000255730, ENSG00000255790, ENSG00000255835, ENSG00000255864, ENSG00000255966, ENSG00000255992, ENSG00000256007, ENSG00000256028, ENSG00000256164, ENSG00000256206, ENSG00000256448, ENSG00000256591, ENSG00000256664, ENSG00000256825, ENSG00000256950, ENSG00000257052, ENSG00000257135, ENSG00000257155,
ENSG00000257169, ENSG00000257252, ENSG00000257303, ENSG00000257341, ENSG00000257545, ENSG00000257767, ENSG00000257818, ENSG00000257839, ENSG00000257921, ENSG00000257954, ENSG00000258011, ENSG00000258017, ENSG00000258086, ENSG00000258101, ENSG00000258311, ENSG00000258325, ENSG00000258457, ENSG00000258474, ENSG00000258504, ENSG00000258565, ENSG00000258568, ENSG00000258648, ENSG00000258655, ENSG00000258658, ENSG00000258674,
ENSG00000258704, ENSG00000258777, ENSG00000258870, ENSG00000258924, ENSG00000258944, ENSG00000258959, ENSG00000259013, ENSG00000259020, ENSG00000259054, ENSG00000259088, ENSG00000259236, ENSG00000259238, ENSG00000259250, ENSG00000259275, ENSG00000259288, ENSG00000259319, ENSG00000259347, ENSG00000259353, ENSG00000259357, ENSG00000259498, ENSG00000259522, ENSG00000259556, ENSG00000259581, ENSG00000259595, ENSG00000259637,
ENSG00000259657, ENSG00000259685, ENSG00000259738, ENSG00000259755, ENSG00000259775, ENSG00000259784, ENSG00000259826, ENSG00000259900, ENSG00000259970, ENSG00000260018, ENSG00000260170, ENSG00000260213, ENSG00000260219, ENSG00000260233, ENSG00000260274, ENSG00000260285, ENSG00000260342, ENSG00000260350, ENSG00000260371, ENSG00000260430, ENSG00000260475, ENSG00000260498, ENSG00000260526, ENSG00000260565, ENSG00000260657,
ENSG00000260669, ENSG00000260678, ENSG00000260702, ENSG00000260742, ENSG00000260778, ENSG00000260806, ENSG00000260874, ENSG00000260899, ENSG00000261002, ENSG00000261071, ENSG00000261215, ENSG00000261419, ENSG00000261423, ENSG00000261431, ENSG00000261459, ENSG00000261471, ENSG00000261485, ENSG00000261487, ENSG00000261553, ENSG00000261582, ENSG00000261604, ENSG00000261779, ENSG00000261804, ENSG00000261884, ENSG00000262099,
ENSG00000262147, ENSG00000262294, ENSG00000262302, ENSG00000262408, ENSG00000262434, ENSG00000262481, ENSG00000262560, ENSG00000262660, ENSG00000262791, ENSG00000262831, ENSG00000262879, ENSG00000262903, ENSG00000263020, ENSG00000263212, ENSG00000263585, ENSG00000263627, ENSG00000263731, ENSG00000263963, ENSG00000264066, ENSG00000264300, ENSG00000264538, ENSG00000264920, ENSG00000265008, ENSG00000265028, ENSG00000265136,
ENSG00000265342, ENSG00000265401, ENSG00000265690, ENSG00000265982, ENSG00000266036, ENSG00000266101, ENSG00000266208, ENSG00000266283, ENSG00000266302, ENSG00000266904, ENSG00000266929, ENSG00000266933, ENSG00000266955, ENSG00000266960, ENSG00000266969, ENSG00000267001, ENSG00000267036, ENSG00000267048, ENSG00000267059, ENSG00000267120, ENSG00000267125, ENSG00000267140, ENSG00000267165, ENSG00000267168, ENSG00000267174,
ENSG00000267179, ENSG00000267268, ENSG00000267278, ENSG00000267280, ENSG00000267282, ENSG00000267303, ENSG00000267314, ENSG00000267321, ENSG00000267334, ENSG00000267348, ENSG00000267375, ENSG00000267395, ENSG00000267396, ENSG00000267422, ENSG00000267436, ENSG00000267477, ENSG00000267484, ENSG00000267512, ENSG00000267519, ENSG00000267530, ENSG00000267598, ENSG00000267658, ENSG00000267689, ENSG00000267750, ENSG00000267751,
ENSG00000267852, ENSG00000267858, ENSG00000267905, ENSG00000267980, ENSG00000267986, ENSG00000268015, ENSG00000268061, ENSG00000268083, ENSG00000268107, ENSG00000268133, ENSG00000268149, ENSG00000268173, ENSG00000268266, ENSG00000268357, ENSG00000268364, ENSG00000268401, ENSG00000268434, ENSG00000268465, ENSG00000268518, ENSG00000268729, ENSG00000268750, ENSG00000268784, ENSG00000268790, ENSG00000268797, ENSG00000268858,
ENSG00000268975, ENSG00000269038, ENSG00000269054, ENSG00000269139, ENSG00000269145, ENSG00000269148, ENSG00000269151, ENSG00000269242, ENSG00000269303, ENSG00000269352, ENSG00000269388, ENSG00000269403, ENSG00000269590, ENSG00000269680, ENSG00000269737, ENSG00000269837, ENSG00000269921, ENSG00000269939, ENSG00000269968, ENSG00000270069, ENSG00000270084, ENSG00000270149, ENSG00000270177, ENSG00000270223, ENSG00000270316,
ENSG00000270441, ENSG00000270504, ENSG00000270558, ENSG00000270562, ENSG00000270604, ENSG00000270655, ENSG00000270689, ENSG00000270761, ENSG00000270804, ENSG00000270808, ENSG00000270982, ENSG00000271002, ENSG00000271018, ENSG00000271040, ENSG00000271267, ENSG00000271315, ENSG00000271380, ENSG00000271414, ENSG00000271443, ENSG00000271711, ENSG00000271793, ENSG00000271853, ENSG00000271880, ENSG00000271980, ENSG00000271991,
ENSG00000272068, ENSG00000272078, ENSG00000272146, ENSG00000272172, ENSG00000272192, ENSG00000272195, ENSG00000272205, ENSG00000272259, ENSG00000272269, ENSG00000272273, ENSG00000272282, ENSG00000272384, ENSG00000272410, ENSG00000272455, ENSG00000272502, ENSG00000272524, ENSG00000272525, ENSG00000272647, ENSG00000272661, ENSG00000272677, ENSG00000272679, ENSG00000272734, ENSG00000272752, ENSG00000272762, ENSG00000272834,
ENSG00000272853, ENSG00000272865, ENSG00000272888, ENSG00000272911, ENSG00000272916, ENSG00000272931, ENSG00000272933, ENSG00000272969, ENSG00000272980, ENSG00000273004, ENSG00000273025, ENSG00000273047, ENSG00000273049, ENSG00000273084, ENSG00000273137, ENSG00000273151, ENSG00000273154, ENSG00000273155, ENSG00000273171, ENSG00000273179, ENSG00000273217, ENSG00000273291, ENSG00000273345, ENSG00000273444, ENSG00000273472,
ENSG00000273485, ENSG00000273571, ENSG00000273596, ENSG00000273658, ENSG00000273724, ENSG00000273782, ENSG00000273784, ENSG00000274272, ENSG00000274328, ENSG00000274346, ENSG00000274760, ENSG00000274922, ENSG00000274934, ENSG00000275198, ENSG00000275294, ENSG00000275468, ENSG00000275559, ENSG00000275646, ENSG00000275666, ENSG00000275674, ENSG00000275675, ENSG00000275833, ENSG00000275915, ENSG00000275948, ENSG00000276057,
ENSG00000276089, ENSG00000276105, ENSG00000276107, ENSG00000276141, ENSG00000276664, ENSG00000276680, ENSG00000277041, ENSG00000277108, ENSG00000277460, ENSG00000277502, ENSG00000277524, ENSG00000277599, ENSG00000277752, ENSG00000277764, ENSG00000277966, ENSG00000277967, ENSG00000277986, ENSG00000278013, ENSG00000278050, ENSG00000278083, ENSG00000278144, ENSG00000278217, ENSG00000278324, ENSG00000278678, ENSG00000278819,
ENSG00000278852, ENSG00000278865, ENSG00000278879, ENSG00000278922, ENSG00000278948, ENSG00000278952, ENSG00000278967, ENSG00000278993, ENSG00000279035, ENSG00000279048, ENSG00000279067, ENSG00000279069, ENSG00000279073, ENSG00000279095, ENSG00000279108, ENSG00000279117, ENSG00000279119, ENSG00000279122, ENSG00000279140, ENSG00000279198, ENSG00000279207, ENSG00000279221, ENSG00000279235, ENSG00000279265, ENSG00000279322,
ENSG00000279332, ENSG00000279348, ENSG00000279369, ENSG00000279381, ENSG00000279396, ENSG00000279407, ENSG00000279434, ENSG00000279439, ENSG00000279443, ENSG00000279453, ENSG00000279473, ENSG00000279491, ENSG00000279520, ENSG00000279522, ENSG00000279528, ENSG00000279539, ENSG00000279555, ENSG00000279569, ENSG00000279576, ENSG00000279584, ENSG00000279594, ENSG00000279605, ENSG00000279608, ENSG00000279632, ENSG00000279689,
ENSG00000279691, ENSG00000279696, ENSG00000279703, ENSG00000279708, ENSG00000279742, ENSG00000279753, ENSG00000279799, ENSG00000279806, ENSG00000279815, ENSG00000279821, ENSG00000279827, ENSG00000279861, ENSG00000279863, ENSG00000279865, ENSG00000279884, ENSG00000279886, ENSG00000279889, ENSG00000279900, ENSG00000279901, ENSG00000279951, ENSG00000279979, ENSG00000280046, ENSG00000280129, ENSG00000280143, ENSG00000280152,
ENSG00000280161, ENSG00000280163, ENSG00000280167, ENSG00000280211, ENSG00000280233, ENSG00000280239, ENSG00000280247, ENSG00000280260, ENSG00000280303, ENSG00000280331, ENSG00000280351, ENSG00000280357, ENSG00000280390, ENSG00000280407, ENSG00000280417, ENSG00000280440, ENSG00000280554, ENSG00000280561, ENSG00000280607, ENSG00000280717, ENSG00000280778, ENSG00000280890, ENSG00000280893, ENSG00000280904, ENSG00000280916,
ENSG00000280987, ENSG00000280991, ENSG00000281010, ENSG00000281311, ENSG00000281348, ENSG00000281490, ENSG00000281501, ENSG00000281656, ENSG00000281808, ENSG00000282199, ENSG00000282827, ENSG00000282988, ENSG00000283084, ENSG00000283143, ENSG00000283149, ENSG00000283224, ENSG00000283263, ENSG00000283321, ENSG00000283332, ENSG00000283368, ENSG00000283411, ENSG00000283515, ENSG00000283549, ENTPD1, ENTPD1-AS1,
ENTPD3-AS1, ENTPD6, ENTR1, ENTREP3, ENY2, EOGT, EP300, EP400P1, EPB41L4B, EPC1, EPC1-AS1, EPC2, EPHA1, EPHA2, EPHA5, EPHA5-AS1, EPHB3, EPHB4, EPHX3, EPM2A, EPM2A-DT, EPM2AIP1, EPN1, EPN2, EPN3,
EPOR, EPPIN, EPPK1, EPS15, EPS8, EPS8L1, EPS8L2, ERAP1, ERBB2, ERBB3, ERC1, ERCC1, ERCC2, ERCC3, ERCC5, ERCC6L, ERCC6L2, ERCC6L2-AS1, EREG, ERF, ERFL, ERGIC3, ERI2, ERLIN2, ERMAP,
ERMARD, ERP29, ERRFI1, ERVH48-1, ERVK3-1, ESAM, ESAM-AS1, ESPL1, ESPN, ESPNL, ESR2, ESRP2, ESRRA, ESYT1, ESYT2, ETF1, ETFB, ETFRF1, ETNK1, ETNK1-DT, ETV3, ETV4, ETV5, ETV6, ETV7,
EVA1B, EWSR1, EXD3, EXOC3, EXOC3L1, EXOC3L4, EXOC7, EXOG, EXOSC10, EXOSC3, EXOSC6, EXOSC8, EXOSC9, EXTL2, EXTL3, EYA4, EZH1, EZH2, EZR, EZR-AS1, F2, F5, F8, FAAP100, FAAP20,
FABP5P3, FADD, FADS1, FADS2, FAM111A, FAM111B, FAM114A1, FAM117A, FAM117B, FAM120A, FAM120AOS, FAM120C, FAM131A, FAM131B-AS2, FAM133B, FAM135A, FAM13A, FAM151B, FAM151B-DT, FAM161A, FAM162A, FAM168B, FAM171A1, FAM174B, FAM174C,
FAM177B, FAM194C, FAM204A, FAM20A, FAM216A, FAM219B, FAM222B, FAM228B, FAM229A, FAM234A, FAM50A, FAM50B, FAM53A, FAM53B, FAM76B, FAM81A, FAM86B3P, FAM86C2P, FAM86EP, FAM89A, FAM89B, FANCA, FANCD2, FANCG, FANCL,
FAR2-AS1, FARP1, FARP2, FASN, FASTK, FASTKD4, FAT1, FAU, FAXDC2, FBF1, FBRS, FBRSL1, FBXL14, FBXL17, FBXL18, FBXL19, FBXL20, FBXL22, FBXL5, FBXL9P, FBXO10, FBXO11, FBXO15, FBXO17, FBXO2,
FBXO22, FBXO30, FBXO31, FBXO32, FBXO34, FBXO34-AS1, FBXO36, FBXO4, FBXO5, FBXO8, FBXW2, FBXW4, FBXW5, FBXW7, FBXW9, FCER1G, FCGRT, FCSK, FDFT1, FDPS, FDPSP4, FDX2, FDXR, FEM1B, FER,
FERMT3, FES, FGB, FGD5-AS1, FGF18, FGF8, FGFR1, FGFR1OP2, FGFR3, FGFR3P6, FGFR4, FGG, FHDC1, FHIP2B, FHL1P1, FHL2, FHOD1, FICD, FIGN, FIGNL2-DT, FILIP1L, FIS1, FIZ1, FJX1, FKBP11,
FKBP2, FKBP4, FKBP9, FKRP, FKTN, FKTN-AS1, FLAD1, FLCN, FLII, FLJ13224, FLJ33534, FLNA, FLOT1, FLOT2, FLT4, FMC1, FMC1-LUC7L2, FMO4, FMR1-AS1, FN1, FN3K, FNBP1, FNBP4, FNDC3B, FNIP1,
FNTA, FOCAD-AS1, FOSB, FOSL2, FOXA1, FOXA2, FOXA3, FOXD4, FOXJ1, FOXJ3, FOXK2, FOXN3-AS1, FOXO1, FOXO3, FOXP1, FOXP2, FOXP4-AS1, FOXRED1, FOXRED2, FPGS, FRA10AC1, FRAT1, FREY1, FRMD5, FRMD6,
FRS2, FRS3, FRY, FSCN3, FSIP2, FST, FSTL3, FTCDNL1, FTH1, FTL, FTSJ1, FTSJ3, FUBP1, FUBP3, FURIN, FUS, FUT6, FUT8, FUZ, FXR2, FXYD3, FYRD1, FZD5, FZD7, FZD8,
FZR1, G2E3, G2E3-AS1, G3BP1, G3BP2, G6PD, GAB2, GABARAP, GABARAPL1, GABPA, GABPB1, GABPB2, GAD1, GADD45B, GAK, GAL3ST1, GALE, GALK2, GALNT1, GALNT8, GAMT, GANAB, GANC, GAPDH, GAPLINC,
GAPVD1, GAR1, GAR1-DT, GARIN1A, GARNL3, GART, GAS2, GAS5, GAS6, GAS7, GATA2, GATA3, GATA3-AS1, GATA6-AS1, GATAD2B, GATC, GATD1-DT, GATM, GBA1LP, GBA2, GCAT, GCC1, GCC2, GCHFR, GCLM,
GCN1, GCNA, GDA, GDF15, GDF5, GDF9, GDI1, GDI2, GEM, GEMIN6, GET4, GFER, GFI1, GFM1, GFM2, GFPT1, GFUS, GGA1, GGA2, GGA3, GGCTP1, GGCX, GGN, GGNBP2, GGPS1,
GHDC, GHRL, GHRLOS, GINS4, GIPR, GIT1, GIT2, GJC1, GJC2, GJC3, GLA, GLCCI1, GLE1, GLI1, GLI3, GLI4, GLIPR1L2, GLIS2-AS1, GLIS3, GLMP, GLOD4, GLRA1, GLS, GLS2, GLT8D1,
GLTC1, GLTPD2, GLUD1, GLUD1P2, GLUD1P3, GLUL, GLYATL1-AS1, GLYCTK, GMCL1, GMEB2, GMIP, GMNN, GMPPB, GNA11, GNA13, GNAI1, GNAI2, GNAI3, GNAS, GNAT1, GNB1, GNB1-DT, GNB1L, GNB2, GNB3,
GNE, GNG13, GNG3, GNG4, GNG5, GNL1, GNL3, GNL3L, GNPAT, GNPTG, GNS, GOLGA1, GOLGA3, GOLGA7B, GOLGA7B-DT, GOLGB1, GOLM1, GOLM2, GOLPH3, GOLT1B, GORAB, GORAB-AS1, GORASP2, GP6, GPAA1,
GPANK1, GPATCH4, GPBAR1, GPBP1, GPBP1L1, GPC1, GPC3, GPD1, GPD2, GPER1, GPI, GPM6B, GPN1, GPN2, GPN3, GPR108, GPR137, GPR153, GPR158, GPR162, GPR176, GPR199P, GPR25, GPR35, GPR75,
GPR75-ASB3, GPR79P, GPRC5A, GPRC5B, GPRC5C, GPS1, GPS2, GPSM2, GPSM3, GPT, GPX1, GPX3, GPX4, GRAMD1A, GRAMD2A, GRAMD2B, GRB2, GRB7, GREB1L, GRHPR, GRIK4, GRINA, GRIP2, GRIPAP1, GRK2,
GRK5, GRN, GRPEL1, GRPEL2, GRSF1, GRWD1, GSDMD, GSDME, GSE1, GSK3A, GSK3B, GSK3B-DT, GSPT1, GSTK1, GSTO1, GSTO2, GSTZ1, GTF2A1-AS1, GTF2A2, GTF2B, GTF2H3, GTF2I, GTF2I-AS1, GTF2IRD1, GTF2IRD1P1,
GTF2IRD2B, GTF3A, GTF3C1, GTF3C2, GTF3C2-AS2, GTF3C5, GTF3C6, GTPBP1, GTPBP2, GTPBP3, GTPBP4, GTPBP8, GTSE1, GTSE1-DT, GUCD1, GUCY1A2, GUK1, GULP1, GUSBP2, GUSBP5, GYG1, GYS1, GZF1, GZMM, H1-10,
H1-2, H1-5, H2AC11, H2AC12, H2AC13, H2AC14, H2AC15, H2AC17, H2AC20, H2AC21, H2AC25, H2AC4, H2AC6, H2AC7, H2AC8, H2AJ, H2AZ2-DT, H2BC11, H2BC12, H2BC13, H2BC14, H2BC15, H2BC17, H2BC18, H2BC20P,
H2BC21, H2BC26, H2BC3, H2BC4, H2BC5, H2BC6, H2BC7, H2BC8, H3-3A, H3-3B, H3-4, H3C11, H3C12, H3C6, H4C1, H4C16, H4C8, HAAO, HACL2, HADHA, HAGH, HAGHL, HAGLR, HAMP, HAPLN1,
HAPSTR1, HARS1, HAS3, HAUS3, HAUS4, HAVCR1, HAX1, HBP1, HCFC1, HCFC1R1, HCG18, HCG25, HCG27, HCLS1, HDAC1, HDAC10, HDAC11, HDAC2, HDAC4, HDAC4-AS1, HDAC6, HDAC7, HDGF, HDGFL2, HDHD2,
HDHD3, HDHD5, HDLBP, HEATR5A, HEATR5A-DT, HECTD1, HECTD2, HECTD4, HELLS, HELZ2, HERC3, HERC4, HERPUD1, HES4, HES6, HEXB, HEXD, HEXIM1, HEXIM2, HGD, HGFAC, HGS, HGSNAT, HHATL, HHEX,
HIF1A-AS3, HIF1AN, HIGD1B, HIGD2A, HINFP, HINT2, HINT3, HIP1R, HIPK1, HIPK2, HIPK3, HIRA, HIRIP3, HIST1H3B, HIST1H3C, HIST2H2AA3, HIST2H2AA4, HIVEP1, HIVEP2, HK2, HK2-DT, HK3, HLA-DMA, HLCS-AS1, HLF,
HLX, HLX-AS1, HM13, HM13-AS1, HM13-IT1, HMBS, HMCES, HMGA1, HMGA2, HMGA2-AS1, HMGB1, HMGB1P49, HMGB2, HMGB3, HMGB3P22, HMGCL, HMGCR, HMGCS1, HMGN1, HMGN2, HMGN3, HMMR, HMOX2, HNF1A, HNF1A-AS1,
HNF1B, HNF4A, HNRNPA0, HNRNPA1, HNRNPA1P49, HNRNPA2B1, HNRNPA3, HNRNPA3P11, HNRNPAB, HNRNPC, HNRNPD, HNRNPDL, HNRNPF, HNRNPH1, HNRNPH3, HNRNPK, HNRNPL, HNRNPM, HNRNPMP2, HNRNPU, HNRNPUL1, HNRNPUL2, HNRNPUL2-BSCL2, HOMER1, HOMEZ,
HOOK2, HOOK3, HOTAIR, HOXA10, HOXA10-AS, HOXA10-HOXA9, HOXA3, HOXA4, HOXA5, HOXB-AS3, HOXB-AS4, HOXB5, HOXC-AS1, HOXC-AS2, HOXC10, HOXC5, HOXC6, HOXC9, HP1BP3, HPN, HS3ST1, HS3ST2, hsa-mir-423, HSBP1L1, HSCB,
HSD11B1L, HSD17B1, HSD17B14, HSD17B1P1, HSD17B4, HSD17B6, HSD17B8, HSD3B7, HSF1, HSF4, HSP90AA1, HSP90AB1, HSP90B1, HSPA2, HSPA4, HSPA5-DT, HSPA6, HSPA8, HSPA9, HSPB1, HSPB6, HSPB8, HSPB9, HSPD1, HSPE1,
HSPE1-MOB4, HSPG2, HTR1A, HTR5A, HTR7P1, HTT, HTT-AS, HUS1, HUWE1, HVCN1, HYAL2, HYAL3, HYCC2, HYI, HYI-AS1, HYKK, HYLS1, HYPK, IAH1, IBA57, IBA57-DT, IBTK, ICA1L, ICAM1, ICAM3,
ICAM4, ID1, ID2, ID2-AS1, ID3, IDH1, IDH1-AS1, IDH3G, IDI1, IDI2-AS1, IDNK, IDUA, IER2, IFFO1, IFI27, IFI27L1, IFI30, IFI35, IFITM10, IFRD1, IFRD2, IFT20, IFT25, IFT46, IFT74,
IFT74-AS1, IFT80, IGF2, IGF2BP1, IGF2BP2, IGF2BP2-AS1, IGF2BP3, IGF2R, IGFALS, IGFBP3, IGFBPL1, IGFL4, IGLV1-47, IGLV1-50, IGLV1-51, IGLV4-69, IGLVV-66, IK, IKBKE, IKBKG, IKZF4, IL10RB, IL11RA, IL18R1, IL23A,
IL34, IL4I1, IL4R, IL5, IL5RA, IL6R, IL6R-AS1, IL6ST, IL6ST-DT, ILF2, ILF3, ILF3-DT, ILK, ILKAP, IMMP1L, IMMP2L, IMMT, IMPA1, IMPA2, IMPDH1, IMPDH2, INAFM1, INAVA, INCA1, INF2,
ING1, ING2, ING4, ING5, INHA, INHBA, INKA1, INO80, INO80C, INO80E, INPP1, INPP5B, INPP5D, INPP5E, INPP5K, INPPL1, INSIG1, INSIG1-DT, INSR, INTS1, INTS11, INTS13, INTS15, INTS2, INTS3,
INTS6, INTS6-AS1, INTS8, INVS, IP6K2, IPCEF1, IPO13, IPO4, IPO5, IPO7, IPO9, IPPK, IQANK1, IQCC, IQCN, IQGAP3, IQSEC1, IRAG1-AS1, IRAK1, IREB2, IRF1, IRF2BP1, IRF2BP2, IRF3, IRF5,
IRF7, IRF8, IRF9, IRS1, ISCA1, ISG15, ISG20, ISG20L2, ISOC2, IST1, ISY1, ISY1-RAB43, ISYNA1, ITFG2, ITFG2-AS1, ITGA2, ITGA2-AS1, ITGA2B, ITGA3, ITGA5, ITGA7, ITGA9, ITGA9-AS1, ITGAE, ITGAL,
ITGB1, ITGB1-DT, ITGB1BP1, ITGB1BP2, ITGB2, ITGB4, ITGB5, ITGB7, ITGB8, ITIH2, ITK, ITPKA, ITPKC, ITPR1, ITPRID2, IVD, IVNS1ABP, IZUMO4, JADE1, JADE2, JAG1, JAGN1, JAK2, JKAMP, JMJD1C,
JMJD1C-AS1, JMJD6, JMJD7, JMJD7-PLA2G4B, JMJD8, JOSD1, JPT1, JSRP1, JTB-DT, JUN, JUND, KANK1, KANK2, KANSL1, KANSL1L, KANSL2, KANSL3, KARS1, KAT14, KAT2A, KAT5, KAT6A, KAT6B, KAT7, KAT8,
KATNB1, KAZALD1, KBTBD2, KBTBD3, KBTBD4, KCNAB2, KCNB1, KCND1, KCNE5, KCNH1, KCNH3, KCNH4, KCNIP2, KCNIP2-AS1, KCNK12, KCNK7, KCNMB4, KCNQ1, KCNQ1OT1, KCNQ2, KCNRG, KCP, KCTD11, KCTD15, KCTD5,
KDELR1, KDELR2, KDM2A, KDM2B, KDM3A, KDM3B, KDM4A, KDM4B, KDM4D, KDM5A, KDM5C, KDM6A, KDM6B, KDSR-DT, KEAP1, KF456478.1, KGD4, KHDC4, KHDRBS1, KHK, KHNYN, KHSRP, KIAA0319L, KIAA0753, KIAA0930,
KIAA1143, KIAA1191, KIAA1614-AS1, KIAA1671, KIAA1958, KIF11, KIF12, KIF18B, KIF1B, KIF21A, KIF22, KIF23-AS1, KIF26A, KIF7, KIFBP, KIFC1, KIFC3, KITLG, KLC1, KLC2, KLC4, KLF10, KLF16, KLF3, KLF5,
KLF6, KLF7, KLHDC2, KLHDC4, KLHDC9, KLHL11, KLHL20, KLHL21, KLHL25P1, KLHL35, KMT2A, KMT2B, KMT2C, KMT2D, KMT2E, KMT5A, KMT5C, KNSTRN, KNTC1, KPNA2, KPNB1, KPNB1-DT, KPTN, KRABD1, KRABD2,
KRABD5, KRCC1, KRT15, KRT18, KRT18P55, KRT19, KRT8, KRT8P12, KRTAP19-4, KRTCAP2, KRTCAP3, KTI12, KTN1, KTN1-AS1, L3HYPDH, L3MBTL1, LACC1, LACTB2-AS1, LAG3, LAMA5, LAMB1, LAMB2, LAMB3, LAMC1, LAMTOR1,
LAMTOR2, LAMTOR3, LAMTOR4, LAMTOR5, LAMTOR5-AS1, LAP3, LAPTM4A, LARP1, LARP4, LARP4B, LASP1, LAT2, LATS1, LBHD1, LBR, LBX2, LBX2-AS1, LCAT, LCN12, LCOR, LDHA, LDHB, LDLR, LEAP2, LEFTY1,
LEKR1, LEMD2, LENEP, LENG1, LENG8, LENG8-AS1, LENG9, LEO1, LETM1, LETM2, LGALS4, LGALS8, LGR4, LHB, LIAS, LIF, LIF-AS1, LIF-AS2, LIG1, LIG3, LIMD2, LIME1, LIMK2, LIN54, LIN7C,
LIN9, LINC-PINT, LINC00229, LINC00240, LINC00261, LINC00304, LINC00324, LINC00355, LINC00467, LINC00471, LINC00574, LINC00612, LINC00620, LINC00641, LINC00667, LINC00685, LINC00853, LINC00857, LINC00869, LINC00881, LINC00910, LINC01089, LINC01116, LINC01126, LINC01140,
LINC01176, LINC01194, LINC01336, LINC01348, LINC01359, LINC01376, LINC01410, LINC01431, LINC01465, LINC01558, LINC01569, LINC01600, LINC01619, LINC01635, LINC01637, LINC01668, LINC01681, LINC01703, LINC01730, LINC01772, LINC01816, LINC01843, LINC01844, LINC01852, LINC01864,
LINC01943, LINC01970, LINC02029, LINC02043, LINC02106, LINC02166, LINC02210, LINC02236, LINC02280, LINC02352, LINC02453, LINC02458, LINC02482, LINC02487, LINC02583, LINC02593, LINC02614, LINC02670, LINC02709, LINC02733, LINC02762, LINC02798, LINC02809, LINC02818, LINC02851,
LINC02870, LINC02875, LINC02936, LINC02951, LINC02971, LINC02980, LINC02983, LINC02985, LINC03143, LINC03146, LIPT1, LIPT2, LIPT2-AS1, LITAFD, LIX1L-AS1, LLGL2, LLPH, LLPH-DT, LMBR1L, LMBRD1, LMF2, LMLN, LMNA, LMNB1, LMNB1-DT,
LMNB2, LMNTD2, LMO2, LMO4, LMO7, LMO7-AS1, LNC-LBCS, LNP1, LOC100286962, LOC100288123, LOC100288637, LOC100289230, LOC100420899, LOC100420930, LOC100421294, LOC100421868, LOC100652758, LOC100996437, LOC101926907, LOC101927344, LOC101927377, LOC101927609, LOC101927702, LOC101928053, LOC101928450,
LOC101928525, LOC101928855, LOC101929270, LOC101929308, LOC101929372, LOC101929566, LOC101929609, LOC101929657, LOC102723566, LOC105274304, LOC105369167, LOC105369329, LOC105370792, LOC105371083, LOC105371762, LOC105372295, LOC105372430, LOC105372480, LOC105372705, LOC105376944, LOC107984643, LOC107984851, LOC107985020, LOC107985532, LOC115308161,
LOC122526780, LOC124900193, LOC124900275, LOC124900282, LOC124900296, LOC124900306, LOC124900372, LOC124900443, LOC124900449, LOC124900469, LOC124901582, LOC124901861, LOC124902108, LOC124902280, LOC124902694, LOC124902827, LOC124903667, LOC124903931, LOC124904152, LOC124904411, LOC124904642, LOC124904695, LOC124904721, LOC124904778, LOC124904917,
LOC124904974, LOC124906195, LOC124906339, LOC124907725, LOC127814295, LOC285638, LOC389199, LOC646665, LOC730098, LOC730668, LOH12CR2, LONP1, LONP2, LONRF1, LOX, LOXL3, LPAR2, LPCAT3, LPIN3, LPP, LPXN, LRBA, LRCH3, LRCH4, LRFN3,
LRFN5, LRG1, LRIG2-DT, LRP1, LRP2BP, LRP5, LRP5L, LRP8, LRR1, LRRC1, LRRC14, LRRC23, LRRC24, LRRC27, LRRC28, LRRC37B, LRRC4, LRRC41, LRRC45, LRRC46, LRRC71, LRRC73, LRRC75A, LRRC8B, LRRC8C,
LRRC8D, LRRC9, LRRD1, LRSAM1, LRWD1, LSM1, LSM14A, LSM14B, LSM3, LSM4, LSM5, LSM6, LSM8, LSP1P4, LSR, LSS, LTAP1, LTB4R, LTBP2, LTBP3, LTBP4, LTC4S, LTK, LTO1, LUC7L,
LUC7L2, LUC7L3, LY6G5B, LY6G5C, LYAR, LYL1, LYPD1, LYPD6, LYPLA2, LYPLAL1, LYPLAL1-DT, LYRM1, LYRM2, LYSMD1, LYSMD4, LYST, LZTFL1, LZTR1, LZTS2, MAB21L3, MACF1, MACIR, MACROH2A1, MAD1L1, MAD2L1,
MAD2L1BP, MADCAM1, MADD, MAEA, MAF1, MAFB, MAFF, MAFG, MAFK, MAGED2, MAGI2-AS3, MAGI3, MAGOH, MAGOH-DT, MAIP1, MAK16, MALAT1, MAMDC4, MAML1, MAML2, MAML3, MAN1A1, MAN1A2, MAN1B1, MAN2B1,
MAN2B2, MAN2C1, MANEA, MANEA-DT, MANF, MAOB, MAP1LC3B, MAP2K2, MAP2K3, MAP2K7, MAP3K11, MAP3K12, MAP3K4-AS1, MAP3K6, MAP3K8, MAP4K2, MAP4K3, MAP4K4, MAP4K5, MAP7D1, MAPDA, MAPK14, MAPK1IP1L, MAPK6, MAPK8,
MAPK8IP1, MAPK8IP2, MAPK8IP3, MAPKAPK3, MAPKAPK5, MAPKAPK5-AS1, MAPKBP1, MARCHF3, MARCHF4, MARCHF6, MARF1, MARK4, MARS1, MARVELD2, MASCRNA, MASP1, MAST1, MAST2, MAST4, MAT2A, MAT2B, MATCAP2, MATN1, MATN2, MATR3,
MAU2, MAZ, MBD1, MBD3, MBD4, MBD5, MBD6, MBLAC1, MBLAC2, MBNL1, MBNL1-AS1, MBNL3, MBOAT7, MBP, MBTD1, MBTPS1, MC1R, MC5R, MCAM, MCCD1, MCEE, MCF2L, MCF2L2P1, MCFD2, MCL1,
MCM2, MCM3, MCM3AP, MCM3AP-AS1, MCM4, MCM5, MCM7, MCM8-AS1, MCM9, MCMBP, MCPH1, MCRIP1, MCRIP2, MCRS1, MCTS1, MCTS2, MDC1, MDH1, MDK, MDM2, MDN1, MDP1, MECOM, MECP2, MED1,
MED11, MED13L, MED16, MED17, MED18, MED19, MED20, MED22, MED23, MED26, MED29, MEF2C, MEF2D, MEFV, MEGF6, MEGF9, MEIS2, MELTF, MELTF-AS1, MEMO1, MEN1, MEPCE, MEST, MESTIT1, MET,
METAP1, Metazoa_SRP, METRN, METTL1, METTL13, METTL16, METTL21A, METTL22, METTL23, METTL25, METTL25B, METTL3, METTL5, METTL8, MEX3D, MFAP4, MFHAS1, MFN1, MFNG, MFSD1, MFSD11, MFSD12, MFSD2A, MFSD2B, MGA,
MGAT1, MGAT2, MGAT4A, MGAT4B, MGAT5, MGME1, MGST2, MGST3, MHENCR, MIA, MIA2, MIA2-AS1, MIA3, MIB2, MICA, MICAL3, MICALL1, MICALL2, MICOS13, MID1IP1, MIDEAS, MIDN, MIER1, MIER2, MIF,
MIF4GD, MIF4GD-DT, MILIP, MINAR1, MINCR, MINDY1, MINK1, MIOX, MIP, MIR100HG, MIR103A2, MIR103B2, MIR106B, MIR1224, MIR1225, MIR1226, MIR1227, MIR1228, MIR1229, MIR122HG, MIR1238, MIR1249, MIR126, MIR1284, MIR130A,
MIR130AHG, MIR1322, MIR135A1, MIR142HG, MIR148A, MIR150, MIR153-1, MIR17HG, MIR185, MIR191, MIR1915, MIR193A, MIR194-1, MIR194-2HG, MIR199A1, MIR200A, MIR200C, MIR200CHG, MIR219A2HG, MIR22HG, MIR23A, MIR25, MIR30C1, MIR3124, MIR3138,
MIR3143, MIR3145, MIR3153, MIR3178, MIR3187, MIR3188, MIR3189, MIR3190, MIR3193, MIR3195, MIR3199-2, MIR31HG, MIR324, MIR339, MIR33A, MIR33B, MIR3591, MIR3613, MIR3619, MIR3646, MIR3661, MIR3677, MIR3913-1, MIR3918, MIR3939,
MIR425, MIR4257, MIR4258, MIR4271, MIR4274, MIR4292, MIR4326, MIR4421, MIR4428, MIR4435-2HG, MIR4449, MIR4453HG, MIR4466, MIR4470, MIR4479, MIR4482, MIR4492, MIR4512, MIR4519, MIR4522, MIR4530, MIR4531, MIR4638, MIR4641, MIR4646,
MIR4663, MIR4665, MIR4672, MIR4674, MIR4710, MIR4734, MIR4736, MIR4737, MIR4740, MIR4746, MIR4747, MIR4749, MIR4754, MIR4757, MIR483, MIR499A, MIR499B, MIR503, MIR5087, MIR5188, MIR5194, MIR548AQ, MIR5695, MIR570, MIR5708,
MIR573, MIR574, MIR5787, MIR600HG, MIR601, MIR602, MIR6126, MIR6134, MIR615, MIR616, MIR647, MIR6514, MIR6515, MIR6719, MIR6726, MIR6728, MIR6735, MIR6737, MIR6738, MIR6747, MIR6759, MIR6763, MIR6767, MIR6768, MIR6775,
MIR6776, MIR6777, MIR6779, MIR6797, MIR6798, MIR6802, MIR6807, MIR6816, MIR6819, MIR6821, MIR6826, MIR6827, MIR6832, MIR6833, MIR6853, MIR6864, MIR6870, MIR6892, MIR6893, MIR7-3, MIR7-3HG, MIR7111, MIR7153, MIR760, MIR762,
MIR762HG, MIR7845, MIR8083, MIR874, MIR877, MIR9-3HG, MIR93, MIR933, MIRLET7A1, MIRLET7A1HG, MIRLET7D, MIRLET7F1, MIRLET7I, MIRLET7IHG, MIS12, MIS18A, MISFA, MIX23, MIXL1, MKI67, MKKS, MKRN3, MLF2, MLH1, MLH3,
MLLT1, MLLT10, MLPH, MLST8, MLX, MLXIPL, MMACHC, MMADHC, MMD, MMP14, MMP16, MMP24OS, MMRN2, MND1, MNMIP1, MNT, MOB2, MORC2-AS1, MORF4L1, MORF4L2, MORN1, MOV10, MPC1, MPC2, MPDU1,
MPDU1-AS1, MPG, MPHOSPH10, MPHOSPH10P1, MPHOSPH8, MPHOSPH9, MPI, MPND, MPP1, MPPE1, MPRIP, MPST, MPV17, MRC2, MRFAP1L2, MRI1, MRM1, MRM2, MRM3, MRM3P1, MRNIP, MRNIP-DT, MRO, MROH1, MROH3P,
MROH6, MRPL12, MRPL16, MRPL17, MRPL18, MRPL2, MRPL20, MRPL20-AS1, MRPL24, MRPL27, MRPL28, MRPL33, MRPL36, MRPL38, MRPL39, MRPL4, MRPL40, MRPL48, MRPL49, MRPL50, MRPL51, MRPL52, MRPL53, MRPL54, MRPS12,
MRPS15, MRPS16, MRPS18B, MRPS2, MRPS23, MRPS26, MRPS27, MRPS28, MRPS30, MRPS30-DT, MRPS33, MRPS34, MRPS35, MRRF, MRTFA, MRTO4, MS4A3, MSANTD2-AS1, MSANTD3, MSH3, MSH4, MSH5, MSH5-SAPCD1, MSH6, MSI1,
MSI2, MSL1, MSL2, MSLNL, MSMO1, MSMP, MSRB1, MST1, MSTO1, MT-ATP6, MT-CO3, MT-CYB, MT-ND1, MT-ND2, MT-ND6, MT-RNR1, MT-RNR2, MT-TA, MT-TC, MT-TE, MT-TI, MT-TL1, MT-TM, MT-TN, MT-TP,
MT-TS1, MT-TT, MT-TV, MT-TY, MT1E, MT1M, MTA1, MTA2, MTA3, MTAP, MTCH1, MTCL1, MTCO1P12, MTCO3P12, MTCYBP43, MTDHP1, MTERF1, MTERF2, MTF1, MTFR1, MTFR1L, MTFR2, MTG1, MTG2, MTHFD1,
MTHFD1L, MTHFD2, MTHFD2L, MTHFS, MTHFSD, MTIF3, MTMR11, MTMR14, MTMR4, MTMR7, MTND5P11, MTO1, MTPAP, MTRES1, MTRF1L, MTRFR, MTSS2, MTUS1, MTX1, MTX1LP, MUC6, MUS81, MVD, MVK, MVP,
MX1, MX2, MXD1, MXD3, MXRA7, MXRA8, MYADM, MYBBP1A, MYC, MYCBP, MYCBP2-AS1, MYCN, MYCNOS, MYD88, MYDGF, MYEOV, MYG1, MYH7B, MYH9, MYL12-AS1, MYL12A, MYL12B, MYL5, MYL6, MYL6B,
MYL6B-AS1, MYNN, MYO15A, MYO15B, MYO19, MYO1A, MYO1B, MYO1B-AS1, MYO1C, MYO1F, MYO7A, MYOCOS, MYRF, MZF1, N4BP2, N4BP2L2, NAA15, NAA25, NAA38, NAA50, NAA60, NAA80, NAAA, NAB1, NAB2,
NABP1, NACA, NACAD, NACC1, NADK, NADK2, NADSYN1, NAGK, NAGLU, NANOS1, NANP, NANS, NAP1L1, NAP1L4, NAPRT, NARF, NARF-AS2, NARS2, NASP, NAT10, NAT14, NAT9, NAXE, NBEAL1, NBEAL2
